regulation of synaptic plasticity (GO:0048167)
Mus musculus, miEAA, GO Annotations indirect mature

microRNAs (160):
mmu-let-7a-5p, mmu-let-7b-5p, mmu-let-7c-5p, mmu-let-7d-5p, mmu-let-7e-5p, mmu-let-7f-5p, mmu-let-7g-5p, mmu-let-7i-5p, mmu-miR-106a-5p, mmu-miR-106b-5p, mmu-miR-1187, mmu-miR-1192, mmu-miR-1195, mmu-miR-1198-5p, mmu-miR-124-3p, mmu-miR-1258-5p, mmu-miR-125a-3p, mmu-miR-129-5p, mmu-miR-132-3p, mmu-miR-133a-3p, mmu-miR-134-5p, mmu-miR-136-5p, mmu-miR-141-3p, mmu-miR-143-3p, mmu-miR-149-5p,
mmu-miR-15a-5p, mmu-miR-17-5p, mmu-miR-181a-5p, mmu-miR-184-3p, mmu-miR-185-5p, mmu-miR-186-5p, mmu-miR-1897-5p, mmu-miR-190a-5p, mmu-miR-1943-5p, mmu-miR-1949, mmu-miR-1958, mmu-miR-195a-5p, mmu-miR-1961, mmu-miR-1964-5p, mmu-miR-19b-3p, mmu-miR-1a-3p, mmu-miR-1b-5p, mmu-miR-200a-3p, mmu-miR-204-5p, mmu-miR-206-3p, mmu-miR-20a-5p, mmu-miR-20b-5p, mmu-miR-211-5p, mmu-miR-216a-5p, mmu-miR-216b-5p,
mmu-miR-22-3p, mmu-miR-223-3p, mmu-miR-224-5p, mmu-miR-24-3p, mmu-miR-26a-5p, mmu-miR-27b-3p, mmu-miR-297a-5p, mmu-miR-297b-3p, mmu-miR-298-5p, mmu-miR-29a-3p, mmu-miR-29b-3p, mmu-miR-29c-3p, mmu-miR-301b-3p, mmu-miR-3057-5p, mmu-miR-3065-5p, mmu-miR-3069-3p, mmu-miR-3089-5p, mmu-miR-3093-3p, mmu-miR-3095-3p, mmu-miR-30a-5p, mmu-miR-30d-5p, mmu-miR-30e-5p, mmu-miR-324-3p, mmu-miR-327, mmu-miR-328-3p,
mmu-miR-329-3p, mmu-miR-33-5p, mmu-miR-339-5p, mmu-miR-340-5p, mmu-miR-342-3p, mmu-miR-343, mmu-miR-344d-3p, mmu-miR-344e-3p, mmu-miR-3473a, mmu-miR-3473c, mmu-miR-3473d, mmu-miR-34a-5p, mmu-miR-34b-5p, mmu-miR-34c-5p, mmu-miR-362-3p, mmu-miR-362-5p, mmu-miR-363-5p, mmu-miR-369-3p, mmu-miR-374b-5p, mmu-miR-377-3p, mmu-miR-381-3p, mmu-miR-3970, mmu-miR-410-3p, mmu-miR-425-5p, mmu-miR-449a-5p,
mmu-miR-449b, mmu-miR-449c-5p, mmu-miR-452-5p, mmu-miR-466a-3p, mmu-miR-466a-5p, mmu-miR-466b-3p, mmu-miR-466c-3p, mmu-miR-466d-3p, mmu-miR-466d-5p, mmu-miR-466e-3p, mmu-miR-466e-5p, mmu-miR-466f-3p, mmu-miR-466i-3p, mmu-miR-466i-5p, mmu-miR-466k, mmu-miR-466l-5p, mmu-miR-466m-3p, mmu-miR-466n-5p, mmu-miR-466o-3p, mmu-miR-466p-3p, mmu-miR-466p-5p, mmu-miR-466q, mmu-miR-467f, mmu-miR-467g, mmu-miR-495-3p,
mmu-miR-5101, mmu-miR-511-3p, mmu-miR-5114, mmu-miR-5125, mmu-miR-5135, mmu-miR-541-5p, mmu-miR-5626-3p, mmu-miR-653-5p, mmu-miR-669a-3-3p, mmu-miR-669a-3p, mmu-miR-669b-5p, mmu-miR-669c-3p, mmu-miR-669f-3p, mmu-miR-669o-3p, mmu-miR-672-3p, mmu-miR-674-5p, mmu-miR-686, mmu-miR-687, mmu-miR-694, mmu-miR-6998-3p, mmu-miR-7018-5p, mmu-miR-7025-5p, mmu-miR-7220-5p, mmu-miR-743b-5p, mmu-miR-758-3p,
mmu-miR-760-5p, mmu-miR-7b-5p, mmu-miR-804, mmu-miR-874-3p, mmu-miR-882, mmu-miR-883a-5p, mmu-miR-883b-5p, mmu-miR-9-5p, mmu-miR-93-5p, mmu-miR-98-5p
